# megakaryocyte differentiation

Organism: Homo sapiens
Source: Harmonizome dataset GO Biological Process Annotations 2023
Set type: biological process
Association: gene-biological process associations from curated gene annotations
Measurement: association by literature curation

The process in which a myeloid precursor cell acquires specializes features of a megakaryocyte. (Gene Ontology, GO_0030219)

Genes (18):
- FLNA (filamin A)
- GP9 (glycoprotein IX platelet)
- GP1BB (glycoprotein Ib platelet subunit beta)
- MED1 (mediator complex subunit 1)
- GATA1 (GATA binding protein 1)
- ZFPM1 (zinc finger protein, FOG family member 1)
- MPIG6B (megakaryocyte and platelet inhibitory receptor G6b)
- MAF (MAF bZIP transcription factor)
- ZNF385A (zinc finger protein 385A)
- GP1BA (glycoprotein Ib platelet subunit alpha)
- KIT (KIT proto-oncogene, receptor tyrosine kinase)
- TAL1 (TAL bHLH transcription factor 1, erythroid differentiation factor)
- UBA5 (ubiquitin like modifier activating enzyme 5)
- IL11 (interleukin 11)
- THPO (thrombopoietin)
- CDKN2B (cyclin dependent kinase inhibitor 2B)
- SH2B3 (SH2B adaptor protein 3)
- GP5 (glycoprotein V platelet)

Link: http://amigo.geneontology.org/amigo/term/GO_0030219
